GO term: positive regulation of intracellular transport of viral material
Species: Sus scrofa
Database: Gene Ontology annotations
Description: Any process that activates or increases the frequency, rate or extent of intracellular transport of viral material.
Identifier: GO:1901254
Synonyms: activation of movement of virus within host cell; activation of viral egress; positive regulation of movement of virus within host cell; positive regulation of viral egress; up regulation of egress of virus within host cell; up regulation of movement of virus within host cell
Parent terms: is a regulation of intracellular transport of viral material; is a positive regulation of viral life cycle
Regulates: positively regulates intracellular transport of virus
Aspect: biological process
Evidence codes: IEA electronic annotation

Genes annotated directly (1):
- FMR1 (Fragile X messenger ribonucleoprotein 1): involved in, IEA
